# hyperandrogenism

Organism: Xenopus laevis
Source: Alliance of Genome Resources disease annotations
Evidence codes: IEA electronic annotation

A condition caused by the excessive secretion of ANDROGENS from the ADRENAL CORTEX; the OVARIES; or the TESTES. The clinical significance in males is negligible. In women, the common manifestations are HIRSUTISM and VIRILISM as seen in patients with POLYCYSTIC OVARY SYNDROME and ADRENOCORTICAL HYPERFUNCTION.

Associated genes (2):
- il6st.L (interleukin 6 cytokine family signal transducer L homeolog): implicated via orthology, IEA based on IL6ST (Hsa)
- il6st.S (interleukin 6 cytokine family signal transducer S homeolog): implicated via orthology, IEA based on IL6ST (Hsa)

Further genes annotated to more specific terms (6):
- h6pd.L (hexose-6-phosphate dehydrogenase (glucose 1-dehydrogenase) L homeolog)
- h6pd.S (hexose-6-phosphate dehydrogenase (glucose 1-dehydrogenase) S homeolog)
- hsd11b1.L (hydroxysteroid (11-beta) dehydrogenase 1 L homeolog)
- hsd11b1.S (hydroxysteroid (11-beta) dehydrogenase 1 S homeolog)
- wnt4.L (Wnt family member 4 L homeolog)
- wnt4.S (Wnt family member 4 S homeolog)

Identifier: DOID:11613
Synonyms: hyperandrogenization syndrome
Parent terms: is a disorder of sexual development; is a Adrenogenital Syndrome; is a 46, XX Disorders of Sex Development
Child terms with annotated genes: cortisone reductase deficiency (4); Mullerian aplasia and hyperandrogenism (2)
